Organism: Rattus norvegicus
Source: Rat Genome Database disease ontology annotations
Evidence codes: ISO sequence orthology

Genes annotated directly (1):
- Mmp9 (matrix metallopeptidase 9): ISO from CTD; ISO from OMIM; ISO from ClinVar PMID:16631427

Disease: Metaphyseal Anadysplasia 2
Identifier: DOID:9000806
Synonyms: MANDP2
Parent terms: is a Metaphyseal Anadysplasia
